Organism: Homo sapiens
Source: Harmonizome dataset Pathway Commons Protein-Protein Interactions
Set type: interacting protein
Association: protein-protein associations from low-throughput or high-throughput protein-protein interaction data
Measurement: association by data aggregation

Genes (1330):
A1CF AAK1 AARD AARS1 ABCD3 ABCF1 ABT1 ACACA ACLY ACOT13 ACOT8 ACOT9 ACOX1 ACTBL2 ACTL6A ACTN4 ACTR3 ADAP1 ADD1 ADD3 AFDN AGRN AHCY AHNAK AIMP1
AIMP2 AKAP8 AKR1C1 ALB ALDH1B1 ALDH3A2 ALDOA ALKBH2 ALKBH5 ALYREF ANKRD30B ANP32A ANP32B ANXA1 ANXA2 AP2A1 AP2A2 AP2B1 AP2M1 APEX1 API5 APOB APOBEC3C APP APTX
AQR ARF1 ARF3 ARF6 ARFGEF2 ARG1 ARHGEF1 ARHGEF2 ARID3A ARID3B ARL2 ARPC3 ARPC4 ARRB1 ASAH1 ASCC2 ASCC3 ASF1A ASF1B ASPH ATAD3A ATF2 ATIC ATP2A2 ATP5F1A
ATP5F1B ATP5F1C ATP5F1D ATP5PB ATP5PO ATP6V1B2 ATXN2L AUH AURKA AURKB AZI2 AZU1 BAG2 BAG6 BANF1 BCAP31 BCLAF1 BMP2K BMS1 BPIFC BRIX1 BROX BUD23 BUD31 BYSL
BZW2 C19orf53 C1QBP C8orf33 CACYBP CAD CALCOCO2 CALD1 CALR CAMK1D CAMK2D CAMK2G CAMKK2 CAMSAP3 CAND1 CAP1 CAPRIN1 CAPZA1 CAPZB CAT CAVIN1 CBX3 CBX5 CCAR1 CCDC124
CCDC59 CCDC86 CCDC88C CCDC9 CCNT1 CCT2 CCT3 CCT4 CCT5 CCT6A CCT7 CDC42 CDC5L CDH1 CDK1 CDK2 CDK3 CELF1 CELF2 CENPV CFAP410 CFL1 CGGBP1 CHCHD1 CHD3
CHERP CHLSN CHMP2A CHTF18 CHTOP CIRBP CKAP4 CKAP5 CLIC2 CLIC5 CLK4 CLNS1A CLPB CLTB CLTC CMAS CMSS1 CMYA5 CNBP CNN2 CNOT1 CNP COA5 COBLL1 COL17A1
COL8A1 COLGALT1 COMT COPA COPB1 COPB2 COPE CORO1B CORO1C CPNE1 CPSF1 CPSF2 CPSF3 CPSF6 CPSF7 CPT1A CRCP CRYBG1 CSDE1 CSE1L CSNK1A1 CSNK2A1 CSNK2B CSTF1 CSTF2
CSTF3 CTCF CTNND1 CTSG CWF19L1 CWF19L2 DAB2 DAP3 DARS1 DARS2 DAZAP1 DBR1 DCD DDB1 DDB2 DDOST DDR1 DDX1 DDX17 DDX18 DDX20 DDX21 DDX23 DDX28 DDX39B
DDX3X DDX3Y DDX42 DDX46 DDX47 DDX5 DDX50 DDX54 DDX55 DDX56 DDX6 DECR1 DECR2 DHRS2 DHX15 DHX16 DHX30 DHX38 DHX8 DHX9 DIAPH1 DIMT1 DIS3 DIS3L2 DKC1
DLAT DLD DLST DNAH1 DNAJB1 DNAJC10 DNAJC13 DNAJC9 DPY30 DR1 DRAP1 DRG1 DSC1 DSG1 DSP DST DTYMK DUS3L DYNC1H1 DYNC1I2 DYNC1LI1 DYNC1LI2 DYNLL1 EBNA1BP2 ECPAS
EEA1 EEF1B2 EEF1D EEF1E1 EEF1G EEF2 EFTUD2 EGFR EHHADH EIF2S1 EIF2S2 EIF2S3 EIF3A EIF3B EIF3C EIF3D EIF3E EIF3F EIF3G EIF3H EIF3I EIF3K EIF3L EIF3M EIF4A1
EIF4A3 EIF4B EIF4E EIF4G1 EIF4H EIF5 EIF5B ELAVL1 ELF1 EMD EMG1 EML4 ENO1 EP300 EPB41 EPB41L1 EPB41L2 EPB41L5 EPN1 EPPK1 EPRS1 EPS15 ERH ERI1 ERLIN2
ESF1 ESYT1 ESYT2 EWSR1 EXOSC1 EXOSC10 EXOSC2 EXOSC3 EXOSC4 EXOSC5 EXOSC6 EXOSC7 EXOSC8 EXOSC9 EZR FAM120A FARP1 FARSB FASN FASTKD2 FAU FBL FBXO22 FDFT1 FEN1
FER FERMT3 FGFBP1 FHOD1 FIP1L1 FLG2 FLII FLNA FLNB FLOT1 FLOT2 FMR1 FN1 FOXK1 FOXK2 FSCN1 FTSJ3 FUBP1 FUBP3 FUS FXR1 FYTTD1 G3BP1 G3BP2 G6PD
GAK GALE GANAB GAPDH GAR1 GART GCN1 GDF15 GDI2 GEMIN4 GEMIN5 GFAP GLRX3 GLUD1 GMPS GNAI3 GNL3 GOLGA2 GOLGB1 GPATCH4 GPKOW GPRC5A GRB7 GRSF1 GRWD1
GSK3A GSK3B GSN GSTK1 GSTO1 GTF2B GTF2E1 GTF2E2 GTF2I GTF3C1 GTF3C2 GTPBP1 GTPBP10 GTPBP4 GUF1 GVINP1 GYS1 H1-0 H1-1 H1-10 H1-2 H1-3 H1-4 H1-5 H2AC1
H2AZ2 H2BC1 H2BC11 H2BC12 H2BC12L H3-3A H3C2 H4C6 HACD3 HADHA HADHB HARS1 HARS2 HDAC1 HDAC2 HDAC6 HDGF HDLBP HEBP1 HEXIM1 HEXIM2 HKDC1 HMGA1 HMGA2 HMGB1
HMGB2 HMGB3 HNF1A HNF4A HNRNPA0 HNRNPA1 HNRNPA2B1 HNRNPA3 HNRNPAB HNRNPC HNRNPD HNRNPDL HNRNPF HNRNPH1 HNRNPH2 HNRNPH3 HNRNPK HNRNPL HNRNPLL HNRNPM HNRNPR HNRNPU HNRNPUL1 HNRNPUL2 HP1BP3
HPSE HRNR HS2ST1 HSD17B4 HSDL2 HSF1 HSP90AA1 HSP90AB1 HSP90B1 HSPA1B HSPA4 HSPA5 HSPA7 HSPA8 HSPA9 HSPB1 HSPD1 HSPG2 HSPH1 HTATSF1 IARS1 IDI1 IDS IFI16 IGF2BP1
IGF2BP2 IGF2BP3 IGF2R IK IKBKE ILF2 ILF3 ILK IMP3 IMPDH2 INTS10 INTS13 INTS14 INTS15 INTS3 IPO4 IPO5 IPO7 IQGAP1 ITGA4 ITGA5 ITGAV ITGB1 ITGB4 JMY
JUP KANK2 KARS1 KCNAB1 KCNAB2 KCTD12 KHDRBS1 KHSRP KIDINS220 KIF1C KIF2A KIFC1 KLB KLF16 KPNA2 KPNB1 KRT1 KRT10 KRT13 KRT14 KRT15 KRT16 KRT17 KRT18 KRT19
KRT2 KRT31 KRT4 KRT5 KRT6A KRT6B KRT7 KRT73 KRT77 KRT78 KRT8 KRT80 KRT9 KTN1 LAD1 LAMA5 LAMB2 LAMP2 LARP1 LARP1B LARP4 LARP4B LARS1 LASP1 LCP1
LDHA LDHB LGALS1 LGALS3BP LIG3 LIMA1 LIN28B LIN7C LLGL2 LMNA LONP1 LRBA LRPPRC LRRC47 LRRC59 LSG1 LSM1 LSM12 LSM14A LSM14B LSM2 LSM3 LSM4 LSM6 LSM7
LUC7L LUC7L2 LUC7L3 LYZ MACF1 MAP1B MAP1S MAP3K11 MAP4 MAP4K4 MAPK14 MAPK8 MAPRE1 MARCKS MARCKSL1 MARK1 MARK2 MARK3 MARK4 MARS1 MATR3 MAZ MCM2 MCM3 MCM4
MCM5 MCM6 MDH2 MDN1 ME2 MED1 MELK MET METTL1 METTL17 MGME1 MGMT MICU1 MICU2 MLEC MNDA MOGS MORF4L2 MPG MPHOSPH10 MPO MPP1 MRE11 MRM1 MRPL11
MRPL13 MRPL16 MRPL40 MRPL48 MRPS11 MRPS12 MRPS14 MRPS18B MRPS18C MRPS2 MRPS23 MRPS27 MRPS28 MRPS31 MRPS34 MRPS35 MRPS6 MRPS7 MRPS9 MRTO4 MSH2 MSH3 MSH6 MSI2 MSN
MTDH MTHFD1 MTHFD1L MTREX MVP MYBBP1A MYH10 MYH9 MYL12B MYL4 MYL6 NAA15 NAA38 NACA NACA4P NAP1L1 NAPA NAPG NARS1 NARS2 NAT10 NCBP1 NDUFA2 NDUFA5 NDUFA9
NDUFS3 NDUFV2 NECAP2 NELFA NELFB NELFCD NELFE NFAT5 NFATC2IP NFYA NFYB NFYC NHP2 NIP7 NME1 NME2 NMT1 NOA1 NOB1 NOC4L NOL7 NOLC1 NONO NOP14 NOP16
NOP2 NOP53 NOP56 NOP58 NOP9 NPLOC4 NPM1 NQO2 NSRP1 NSUN2 NUAK1 NUCLEOLIN NUDT16 NUDT21 NUFIP2 NUMA1 NUP155 NUP205 NUP210 NUSAP1 NXF1 OGDH OLA1 P4HB PA2G4
PABPC1 PABPC4 PABPN1 PAFAH1B2 PAICS PARP1 PARP2 PATL1 PATZ1 PBXIP1 PCBP1 PCBP2 PCNA PDAP1 PDCD10 PDCD5 PDF PDHB PDIA4 PDIA6 PDLIM5 PDPK1 PECR PEG10 PEG3
PELP1 PES1 PFKL PFKP PGAM5 PGD PGK1 PHB1 PHF3 PHGDH PI4KA PICALM PIGK PIM1 PINX1 PIP4K2A PKM PKN1 PKN2 PKP3 PLEC PLK1 PLOD1 PLOD3 PNKP
PNN PNO1 PNPLA6 POLB POLD1 POLD2 POLD3 POLDIP3 POLG POLG2 POLR1A POLR1C POLR1D POLR1G POLR2A POLR2B POLR2C POLR2D POLR2E POLR2H POLR2I POLR3A POLR3B POLR3C POLR3D
POLR3E POLR3F POLR3H POLRMT POP1 POP4 POP5 POU2AF1 POU2F1 PPIA PPID PPIG PPIL4 PPL PPP1CA PPP1R10 PPP2CA PPP2R1A PRDX1 PRDX3 PRDX6 PRKAA1 PRKAA2 PRKAB1 PRKAB2
PRKACA PRKAG1 PRKAG2 PRKCA PRKCB PRKCD PRKCI PRKCSH PRKDC PRMT1 PRMT5 PRP4K PRPF19 PRPF3 PRPF31 PRPF4 PRPF6 PRPF8 PRPS2 PRRC2A PRRC2C PSIP1 PSMA2 PSMA4 PSMA5
PSMA6 PSMA7 PSMB1 PSMB2 PSMB3 PSMB4 PSMB5 PSMC1 PSMC2 PSMC3 PSMC4 PSMC5 PSMC6 PSMD1 PSMD11 PSMD12 PSMD13 PSMD2 PSMD3 PSMD4 PSMG1 PSMG2 PSPC1 PTBP1 PTBP3
PTCD1 PTCD3 PTGES3 PTK2B PTRH1 PUF60 PUS1 PUS7 PUS7L PWP2 QARS QKI RAB10 RAB11B RAB35 RAB5C RAB7A RAC1 RACK1 RAD50 RAE1 RALY RAMAC RAN RANBP2
RANGAP1 RAP1B RAP2B RARS1 RARS2 RASAL3 RAVER1 RBBP4 RBBP7 RBM10 RBM12 RBM14 RBM15 RBM17 RBM19 RBM22 RBM26 RBM27 RBM28 RBM3 RBM39 RBM4 RBM42 RBMS1 RBMX
RCC1 RCC2 RCOR1 RECQL REPIN1 REST RFC1 RFC2 RFC3 RFC4 RFC5 RNASE3 RNASEH1 RNH1 RNMT RPA1 RPA2 RPA3 RPL10 RPL10A RPL11 RPL12 RPL13 RPL13A RPL14
RPL15 RPL17 RPL18 RPL18A RPL19 RPL21 RPL22 RPL23 RPL23A RPL24 RPL26 RPL26L1 RPL27 RPL27A RPL28 RPL29 RPL3 RPL30 RPL31 RPL32 RPL34 RPL35 RPL35A RPL36 RPL36A
RPL37 RPL37A RPL38 RPL4 RPL5 RPL6 RPL7 RPL7A RPL8 RPLP0 RPLP1 RPLP2 RPN1 RPN2 RPP30 RPP38 RPS10 RPS11 RPS12 RPS13 RPS14 RPS15 RPS15A RPS16 RPS17
RPS18 RPS19 RPS2 RPS20 RPS21 RPS23 RPS24 RPS25 RPS26 RPS27 RPS28 RPS29 RPS3 RPS3A RPS4X RPS4Y1 RPS4Y2 RPS5 RPS6 RPS6KA1 RPS6KA3 RPS6KA4 RPS6KA6 RPS7 RPS8
RPS9 RPSA RPUSD3 RRBP1 RRP12 RRP1B RSL1D1 RSU1 RTCA RTCB RTRAF RUVBL1 RUVBL2 RXRB S100A10 S100A8 S100A9 SACK1H SAFB2 SAR1A SART1 SATB1 SCAF11 SCAF4 SCRIB
SDAD1 SEC22B SEC23B SEC24C SEC31B SEC61B SEPTIN2 SEPTIN7 SEPTIN9 SERBP1 SERPINB12 SET SF1 SF3A1 SF3A2 SF3A3 SF3B1 SF3B2 SF3B3 SF3B4 SF3B5 SFPQ SGPL1 SHMT2 SHOC2
SIK2 SIK3 SIPA1 SLC1A3 SLC25A1 SLC25A3 SLC25A5 SLC3A2 SLIRP SMAP2 SMARCA4 SMARCA5 SMARCAL1 SMARCC1 SMC2 SMC3 SMC4 SMCHD1 SMU1 SMURF1 SMURF2 SNAP23 SND1 SNRNP200 SNRNP40
SNRNP70 SNRPA SNRPA1 SNRPB SNRPB2 SNRPC SNRPD1 SNRPD2 SNRPD3 SNRPE SNU13 SOX15 SOX9 SP1 SPATS2L SPI1 SPR SPTAN1 SPTBN1 SQSTM1 SREK1 SRI SRP14 SRP9 SRPK1
SRPRA SRPRB SRRT SRSF1 SRSF11 SRSF2 SRSF3 SRSF4 SRSF5 SRSF6 SRSF7 SRSF9 SSB SSBP1 SSR1 SSRP1 ST13 STAU1 STIP1 STK10 STK3 STK33 STK4 STOM STON2
STRAP STX4 STXBP3 SUMO2 SUPT16H SUPT4H1 SUPT5H SUPV3L1 SURF4 SYCP2 SYK SYMPK SYNCRIP SYNE1 TAF1 TAF15 TANK TARDBP TARS1 TARS2 TBK1 TBKBP1 TBL2 TBP TCEANC2
TCP1 TDP1 TDRD5 TFAM TFB2M TFG TFPI TFRC TGM2 TGM3 THAP11 THOC2 THRAP3 THUMPD1 THYN1 TIA1 TIAL1 TIMM13 TJP1 TJP2 TK1 TKT TLN1 TMED10 TMED2
TMED9 TMEM109 TMEM214 TMPO TNIK TNK1 TNK2 TNPO1 TOE1 TOP1 TOP3A TOX4 TP53 TP53BP1 TPI1 TPM3 TPR TRA2B TRAP1 TRIM25 TRIM28 TRIM29 TRMT112 TRMT2A TRMT6
TRMT61A TRMT61B TSLIG2 TSLIG3A TSLIG3B TSN TSR1 TTC9C TTLL12 TTN TUBA1B TUBA1C TUBA4A TUBB TUBB3 TUBB4B TUBB6 TUFM TXN U2AF1 U2AF2 U2SURP UBA52 UBAP2L UBC
UBE2L3 UBE2M UBE2N UHRF1 ULK3 UPF1 USP10 USP15 USP39 USP7 UTRN VAPA VARS2 VASP VCL VCP VPS26A VPS28 VPS35 WDR36 WDR5 WDR6 XAB2 XPA XPO1
XRCC1 XRCC5 XRCC6 XRN2 YARS2 YBEY YBX1 YBX3 YES1 YTHDF1 YTHDF2 YTHDF3 YWHAB YWHAE YWHAG YWHAH YWHAQ YWHAZ ZC2HC1A ZC3H15 ZC3H4 ZC3HAV1 ZCCHC3 ZCCHC8 ZFP91
ZNF326 ZNF787 ZRANB2 ZW10 ZYX

Gene set: SUB1
SUB1 homolog (S. cerevisiae).  (NCBI Entrez Gene Database, 10923)
Link: http://www.ncbi.nlm.nih.gov/gene/10923
